Gene list: positive regulation of endocytosis (GO:0045807)
Species: Drosophila melanogaster
Database: FlyEnrichr library GO Biological Process 2018
Set type: genes annotated to a Gene Ontology biological process

Genes (17):
Uvrag, cindr, Nedd4, Hip1, Arf1, Chc, Tao, eater, Sec71, hemo, Cortactin, wdp, Moe, numb, tim, AP-2alpha, Syx7
